Set: Leukemic Stem Cell Blood Human
Species: Homo sapiens
Database: Enrichr library CellMarker 2024
Set type: marker genes of a cell type
Resource: http://bio-bigdata.hrbmu.edu.cn/CellMarker/

Genes (14):
- CD244 (CD244 molecule)
- CD33 (CD33 molecule)
- CD34 (CD34 molecule)
- CD47 (CD47 molecule)
- CD7 (CD7 molecule)
- CD96 (CD96 molecule)
- COLEC10 (collectin subfamily member 10)
- CSF3R (colony stimulating factor 3 receptor)
- HAVCR2 (hepatitis A virus cellular receptor 2)
- IL2RA (interleukin 2 receptor subunit alpha)
- IL3RA (interleukin 3 receptor subunit alpha)
- KIT (KIT proto-oncogene, receptor tyrosine kinase)
- PGAP1 (post-GPI attachment to proteins inositol deacylase 1)
- PROM1 (prominin 1)
